# Aplasia/Hypoplasia of the earlobes

Organism: Homo sapiens
Source: Enrichr library DisGeNET
Set type: genes associated with a disease
Resource: https://www.disgenet.org

Genes (11):
- PCNT (pericentrin)
- HBA1 (hemoglobin subunit alpha 1)
- FLI1 (Fli-1 proto-oncogene, ETS transcription factor)
- COL5A1 (collagen type V alpha 1 chain)
- CHD7 (chromodomain helicase DNA binding protein 7)
- SEMA3E (semaphorin 3E)
- COL3A1 (collagen type III alpha 1 chain)
- FGFR2 (fibroblast growth factor receptor 2)
- LMNA (lamin A/C)
- HBA2 (hemoglobin subunit alpha 2)
- ZMPSTE24 (zinc metallopeptidase STE24)
